Organism: Homo sapiens
Source: Harmonizome dataset Allen Brain Atlas Adult Human Brain Tissue Gene Expression Profiles
Set type: tissue
Association: gene-tissue associations by differential expression of gene across tissues
Measurement: gene expression by microarray

High expression (707):
DZIP1, SLC25A18, TIMM10, LOC653513, C2orf69, RLBP1, TSPOAP1, ETF1, TLCD1, IFT25, CLDN10, LYRM1, SEMA4A, ADD3, ENDOU, NR2E1, LOC644563, RB1CC1, SELENOT, RAB34, GTF3C6, STOX1, UFC1, SAT1, GPT2,
WNT7B, MT3, GSTM5, PPIH, LINC02716, ALDH1L1, RIDA, KLHL23, ADGRG1, TSR2, ALDH2, GNMT, PID1, MICOS10, TNS3, PLAC9, IMPA2, DNAL4, ST6GALNAC6, CHLSN, RNF5, MARCHF5, DPM1, DIO2, SNRPD2P1,
WIZ, SNAPC5, EMX2OS, ATP5F1E, ACTG1, CGREF1, POLR3GL, SLCO1C1, TNNT1, IDH2, SLC39A12, OAF, COPS8, UBE2M, DCTN6, DEFA3, POLE4, PTRHD1, LOC729859, GAR1, ADGRV1, CEP15, AQP4-AS1, SRRD, FBLN2,
MAPK3, RILPL2, S100A9, FLJ45248, FGL1, ANGPTL1, FTH1, SNTA1, MIR9-2HG, DCTD, ENO1, SNRNP27, COA8, VTI1B, PHB1, PRODH, THOC7, BORCS7, BCAN, CHST7, TP53BP2, SFTA1P, SOX6, SELENOW, UBL5,
PSMB3, TFPT, NOP10, PRPS1, GPNMB, SGSM2, KCTD15, PRKAG1, LAMTOR2, RPL31P11, PHACTR3, RCVRN, MRPL24, PSMC3, ADORA2B, TMEM9, IMMP2L, DTNBP1, DYDC2, CEBPA-DT, TBC1D14, TPM3, CCDC196, GOLGA5, PSMA5,
TOMM22, RAD1, TMEM219, C3orf52, FTL, SEC61G, METTL5, COMMD10, EIF4A1P6, RPL38, SELENBP1, EDARADD, FEZ2, CASTOR1, M1AP, CENPH, HBG2, HSD17B6, ZFYVE21, ACBD7, BFSP1, PTPRZ1, ZC3H15, ANAPC11, DLL3,
PHPT1, LOC644662, CFDP1, FAM32A, NECAB2, ADHFE1, ITM2C, DNPEP, SLC39A4, CHMP4A, GPR160, AZIN1, PLIN2, FREM2, DCSTAMP, GYPB, SEC63, HIF3A, BRMS1L, DOK6, SHBG, MTRES1, UBE2MP1, DPCD, SFXN5,
LOC100131482, XTBD1, TMEM42, TTYH1, OGG1, PRKCD, FAM107A, DNAJC2, SPAG7, PTPRA, LOC440792, WNT10B, UBAP2, LARS2, EXD1, NCAN, FGFBP3, RPL39L, NUFIP1, GAS2L3, KIAA1191, RPS2P32, BOD1L2, SNRPB2, MTPN,
MPHOSPH6, TEK, KLK5, LOC375196, S100A8, TLCD2, BLTP2, LAMTOR3, PTHLH, PARVA, NDUFAF8, HRAS, PRDM16, CUL2, SOX9, SAP18, OAZ1, MAPKAPK5-AS1, EIF4A1P4, ITGB1BP1, NOL4L, OCA2, TAOK3, PSORS1C1, WNT16,
CENPW, SLC25A26, DCK, PEA15, LINC01551, EIF4G1, MYO16, PMVK, SNX3, GSTO2, COA3, ABI1, QTGAL, YARS2, NAA11, NSFL1C, MERTK, ARL16, ARHGEF26, PPM1F, PPP2CB, HBQ1, EIF4A1, PLPP3, TBX15,
LOC389895, PTPRF, PSMB5, FAM95B1, LYPD8, BCR, CARMIL1, DOK5, LINC00689, RPS14, LIPH, GBA1, CAPSL, WBP4, UCHL3, DNAJC25-GNG10, SPATC1L, LSM10, COG1, MMD2, CRCP, MKI67, RAPGEF4, IAH1, EIPR1,
SLC25A48, NTNG2, CHRNB1, NQO1, TSTD1, LSM3, SAMD15, PSMD4, ANAPC15, MT1A, ACO2, GLRX5, CORO1A, SCARA5, MRAS, KLF15, CZIB, DDN, CDKN2D, ISY1, HIKESHI, UTP3, HBD, DTX4, WDR31,
CD52, TOMM7, CCDC24, ERICH6, WDR13, DNPH1, LOH12CR2, BHMT, LOC100288911, LOC100049716, PSMG3-AS1, TMSB4X, GLT8D2, CHCHD1, PPP1R14C, NR0B1, TMSB10, C16orf89, MRPS23, DGUOK, SYTL2, LOC100129291, ALPL, RANBP3L, EFNB2,
IZUMO4, THRA, LOC389332, TMEM8B, NPPA, LHX2, PPIL6, TIMM8B, RPL31, TXN, YPEL1, COA7, COPS4, C1orf50, DHX58, CCNH, TAF7L, RAB35, CTNND2, PGA3, NEDD8, SLC1A2, MGST1, SOX5, LINC00937,
VRK1, PAMR1, GOT1L1, BRK1, FSIP1, APOC2, STIM1, GLDC, ARL3, HBG1, RGS20, ZCWPW2, INPPL1, LRRC2, PSMB7, ADIRF, MIR9-1HG, TUFM, MTCH1, IFT27, ATP5MC1, FKBP1B, LYZL4, CLBA1, NOP16,
ERI3, SLBP, LOC148430, NSDHL, THYN1, NDUFB1, LOC100126784, ANKRD30BL, SNRPCP2, DLG2, SSTR1, LINC02880, ERLEC1P1, SP8, CUEDC2, MAP1LC3A, ARL6IP4, GPR174, ARL14EP, LGALS2, FAH, NUBPL, KIRREL2, NPHS1, PDPK1,
EMID1, CDK5, GINS2, ASCL2, ATG16L2, CDRT15P3, HGD, YAF2, SLA, CLYBL, COA6, CFAP58, APEX1, PSMC6, FN3KRP, SPATS1, LYRM9, UBE2L6, LOC644172, FGA, POP4, KIF21B, DIAPH3, NOL7, DUSP13B,
NPTX2, HDGFL2, TRIM6, NORAD, TG, IQCF3, RHOJ, USP39, FGFR3, CRYGN, EIF1, PDGFC, MPI, ELOC, EMC8, HERC2, PIN4, MORN4, COMMD9, NOL9, TRIB2, MEIS3, MPRIP, GUK1, TM7SF3,
AHRR, C11orf97, OR13C2, NHP2, CA11, HDGFL3, SSBP4, NF2, ERC2, DAW1, FRG1BP, BAP1, LEKR1, OSR1, RNF7, RPSAP52, WIF1, ZFAND2A, NDUFB6, MED8, C2orf80, ATP5PF, MYL12B, TVP23A, CTDNEP1,
NIP7, KCTD4, TFCP2, RGS19, SRM, FLJ45079, ZBED11, RCHY1, AMOT, OAZ2, STOM, GET1, SIRAL1, ELP5, MRPL51, NR1H3, CTNNA2, NUPR2, ASB3, MYRIP, HHIPL2, SNF8, C1QL2, CCL28, RNF5P1,
CABLES1, HECTD3, TYW1, FAM184A, NDUFAF1, MAN2B2, TRAPPC6A, IGSF22, VKORC1L1, METTL2B, UTS2B, DGLUCY, AP3S1, ACTR6, BIN2, PET100, TCEA3, NKAIN3, POU2AF3, RNASEK, SHC3, HSD11B1L, PLIN1, MEA1, EI24,
SNAPIN, BOLA1, KCNE3, METAP1, ARMC10, AADAT, LMAN2, MRPL14, ERG28, GAS1, MRPL20, ARL4A, CLDN1, ARL9, ENOPH1, IL1B, RAPGEF3, SPC25, CYP2C8, PLA2G4A, EIF2S1, TRIB1, AMN1, ENSA, CMTM8,
LDOC1, PLRG1, BTRC, RPS2, SRR, MIR1915HG, CFAP157, LRRC57, RBBP7, AREG, C8orf44, LOC100289026, TUBB2A, NIPSNAP1, COP1, ALDH4A1, TBC1D13, IFT22, RAC1, LOC649330, TIMM17A, SORBS2, VIM, FLJ40288, TPM1,
RAB31, SLC22A9, GLUL, PGM1, FUZ, CLU, HSF2BP, MOB1B, FARP1, TOM1L1, UCMA, RPS4Y1, NEK6, LOC100294362, GRB2, MLC1, WDR86, EXOC3-AS1, ANKRD30B, GPR17, RPAP1, NMI, TMT1A, CPZ, PTN,
SOX2, DNAJC19, STK25, MRFAP1, PMM1, GYPE, AGAP3, STYXL1, ARMC10P1, SUB1, MTX1, UBE2D2, UBE2N, DDAH1, ATP5MC1P5, COL10A1, SCML1, STK16, DVL1, ECHS1, ETFA, MAGEH1, TMEM101, TMEM94, SNAP47,
AXL, OCIAD2, FTH1P20, AP3D1, MORF4L1, RNF32, TMEM54, PAAF1, TWIST2, MAP2K1, SLC1A3, PKIG, PPM1N, TUBA1A, CHRDL1, AKAP14, PTPN9, IL34, BCAS2, WBP1, RAP1GAP, DPAGT1, B4GALT2, PTRH1, EBNA1BP2,
MPV17, CNIH2, SMIM19, TUBB1, ELFN2, FLJ12825, SPTY2D1, MED10, LCMT1, FBXO6, PPP1R1B, BATF3, ISCA2, HMGCL, CBX6, SFT2D1, LSM4, PRDM16-DT, DCTN3, PNMT, NPTXR, EMC4, STMN3, PCMT1, GET3,
CETN2, E2F5, NUMBL, BABAM1, TNIK, PGAM1, HABP2, TSKU, CBY1, RAB11A, TNFSF12, C22orf39, EBAG9, GPATCH4, PPP1R21, RSPH9, EXO1, SARNP, ARF1, AKR7L, FAM219B, CANX, DRAXIN, CMSS1, POTEM,
GALNT2, TUBAP2, GALNT11, EFHB, ZNF883, PRPS1L1, MIEF1

Low expression (863):
MIER3, TAS2R19, TAS2R43, TAS2R31, PRR22, KCNK9, TAS2R46, RXFP3, ZNF615, TRABD, KLHL11, ZNF586, EIF3B, ZNF333, TAS2R30, TAS2R50, SMG1P5, C11orf21, ZNF296, DKFZP434F142, CCDC78, ZNF383, ZNF264, MTRR, CRIPAK,
CD274, ZNF879, TPP2, GSC2, CLEC10A, RIOX1, PAFAH1B2, LEPROTL1, ALDH3B2, MSL2, ZXDB, SLC1A5, MUSK, ZNF75A, GPR32, ZACN, ASB10, MTMR8, DND1P2, LY6S-AS1, OR1E1, GPR150, NDUFS7, TMEM102, KLHL21,
GTPBP10, EVPLL, GALR3, ZNF195, DNHD1, TRIM72, MFN1, SEPTIN14, SLC11A1, PLA2G12B, RALGAPA1, PTGER1, MAP2K7, FAR1, KRTAP12-3, VESTAR, DDX6, LOC728175, BMP1, KRTAP5-11, UTF1, KCNK15, ZNF620, MIB2, SRSF1,
ZNF791, MGC27345, KLHDC7A, CYB561D1, LENG8, ZBTB1, PAX7, MMP15, IFNLR1, LGALS9, POGLUT2, CIMAP1C, LINC00467, KRTAP13-1, NCKAP5L, TPTEP1, DUS3L, LOC100131582, ZNF37A, SLC38A12, C7, IP6K3, OR2A12, IGFL3, F5,
CDSN, DTX2, LINC00115, SPATA2L, ZAR1L, F2RL3, SBK2, KRTAP10-3, PITX3, ACSL1, OR4X2, TMEM253, INS, FLT4, WDR53, MIRLET7BHG, SHMT1, POFUT1, KRTAP12-4, SHPK, TUBD1, CTRL, ZDHHC8, IQCF2, ZNF468,
UBE4A, COG3, LOC284009, SMA4, MAU2, WDR75, DNAAF3, ASIC3, TICAM2, ZNF317, LINC00926, PKMYT1, LRRC49, THAP9, NUP35, IRF1, NDOR1, LOC100132062, DDX3X, HNRNPU, GPR15, N4BP1, TTTY13, LOC283588, ALG2,
CNR2, NRIP2, BMS1P4, PRM3, FLJ23867, LDLRAD2, ETNK1, HOXA11, LRIT2, WFDC8, C4orf33, ANO7, CDX1, XRCC3, AZU1, TRIM65, FKBP4, FAAH, TMEM260, VHRT, PRSS56, LRG1, NEU2, CD46, CLDN16,
OTOP2, SLC34A1, LOC284600, MINPP1, FAM178B, SHH, FAM120C, FITM2, TRIM16L, GUSB, PTPN6, C6orf47, DDX18, MTG1, FRYL, DBR1, HTR1B, OPN1SW, UBE3C, ZNF805, PPP1R10, ZNF808, PHF6, ZNF792, IZUMO1R,
ACBD4, SBK1, LOC100130093, PICALM, FAM222A-AS1, OGFOD1, PPP6R3, PARP10, ZNF189, TJAP1, ATG4A, AKR1B10, PIAS3, SMC2, DCAF13P3, SLC22A15, ZNF30, ERMP1, CFAP65, OR2C1, ARHGAP27P1, FNTB, OR8B3, RPE, LEMD2,
PKD2L2, LOC100286895, PLBD2, KRTAP2-3, AP4E1, TNFAIP8, HYAL1, PLA2G2C, C21orf58, CLEC4M, TAS2R45, GUSBP11, C1orf174, OR8B12, ZNF555, CPXM2, COX8C, ZNF485, SPIB, THADA, ZNF621, C19orf25, ASPSCR1, KRTAP20-1, SERPINB9,
TAS2R13, CLEC11A, SKP2, TTLL8, RFX7, KRTAP13-4, MAS1L, ISM2, LINC00997, DUX4L3, LOC439951, SOX18, BBX, PKP1, SLC22A31, GAL3ST2, MYEOV, AAR2, ABCA7, GIN1, ZNF146, NPAP1, BRF1, KIR3DL3, FREY1,
ZMYM4, TRPM7, FAM13B, METTL18, IRGC, ZNHIT2, DPT, H1-0, GOLGA8O, SPINT3, BICRA, VPS4B, TRIM35, TEX101, OR5F1, TRPV5, SEC31A, TMEM72, FSCB, NADSYN1, NUTM2F, REEP4, LIPE, CCDC61, STAT5B,
LYZL6, HPX-2, TACSTD2, SLC20A2, RNF207, KRT9, GNRH2, GUSBP1, OR13J1, ZNF782, TBC1D10B, TCL6, ADAMTSL4, PAIP1, GAS6, LINC01278, SERTAD3, RECQL5, MYBPC3, NOP9, OR6C76, PAK2, GFRA4, KCNJ4, HOXB9,
TARM1, CEBPE, GRWD1, SPRR1A, LOC100289290, TNRC18, POLR1F, ZNF283, HMSD, FLJ33534, LRRC45, ZSCAN22, GPHRB, KCNRG, GPR142, NME3, INTS8, CELA2A, HCG4B, GRHL3, SNAI1, PFN4, SLC6A18, CLCN6, GPBAR1,
CSF1, ONECUT3, NKX2-6, LOC388692, LDHAL6A, NRDE2, TMEM201, NF1, RNASE13, SLC6A6, GTF3C4, RBIS, TRIM74, ZNF565, LTBP2, INSR, KIFC1, LOC644422, SCT, TMEM239, WHRN, MC3R, CARINH, GDF5, SYCE1L,
HMCN2, SLC25A51, CSNK1A1P1, LOC339059, CELA2B, OAS2, LOC284912, ZBTB25, PSMB4, DCAF12, IL17RE, CD72, USP45, AQP2, LOC440570, SYT2, ZNF542P, TMEM191B, WNK4, CLRN2, CCNB3, TMEM179, KRT8, FOXC2, USP48,
NR5A2, TBCEL, TYMP, FCMR, TRMT61B, VPREB3, OR5H1, ACE2, TNK1, HAPSTR1, CYAT1, LCN6, MAGEB16, ATMIN, PSG7, KRTAP21-2, LSR, SLC36A3, RTTN, DUSP8P1, NOTUM, CDK5RAP3, C11orf16, C5orf46, NYX,
ZNF708, ZNF252P-AS1, SLC39A7, GFM1, TCEANC, EEF1A2, LLGL1, CDHR2, ACER1, FASTKD5, TRPT1, IL31, LINC00334, ACSM2B, TNXB, ZFHX2, EFNA2, KRTAP10-12, TUBE1, AARD, ERN2, ZBTB38, PTCRA, BPNT2, SLC28A1,
TNMD, ZFP62, HUS1B, SLC35A5, FCN3, FCER2, DRD4, SSH3, AQP8, PCNX3, LINC02901, FGF8, OSBPL7, NOC4L, GBGT1, ZSWIM5, ZNF775, KRTAP21-1, VSIG2, ABHD17B, GGT3P, CTSZ, RUNX1-IT1, LIN9, SPATA25,
NLRP6, PSORS1C2, ZNF484, ACKR5, CEP104, TTC21B, LCE2A, MC1R, CLIP4, GPR139, CCDC141, KRTAP5-10, OR6N2, PRDM7, CTU1, TGFBR1, CIROZ, PCDHGB4, OR2H2, INTS4P1, TMEM175, PTGDR, ZNF800, SFT2D3, MAGEA10,
FZD10-AS1, GLIS2, ZBTB12, TTC39B, INSL3, SLC10A3, SPAG4, SPOUT1, MARCHF7, JOSD2, GYG1, TMEM273, VPS13C, MOSMO, NAIP, KCNV2, CEP85L, AP1G1, ZNF174, PERM1, RNPS1P1, ZNF525, KRTAP6-1, CCT8L2, ARHGEF16,
PTPN23, GLB1L2, ZNF114, TRIM64EP, SETX, KRTAP23-1, COL6A6, GLYCTK, VCF1, ZNF230, ABCC1, DMBX1, CNOT1, MBD3L3, ITGAL, CRYBA2, TTC14, ASB13, LOC494141, MRGPRX4, TMF1, NPBWR2, OR2AT4, IRAK2, GGT1,
ESPNL, PWAR5, NUP43, CLDN14, AGXT, LINC01565, THAP10, MAFG-AS1, RPRD2, ZBTB43, OR5B21, JARID2, MUC12, MTERF3, NUTM2E, ZNF394, TSHB, SRBD1, SMR3A, SLC34A3, S1PR3, GAS8-AS1, POLM, SLC4A1, EOLA1-DT,
UBL3, FGF6, FRG2C, EIF5AL1, LGALS12, LOC100272217, PHOX2A, LY6G6C, ST8SIA6, OR7G2, ZDHHC11, PPY2P, PRAM1, SLC17A9, FAM43A, ZNF510, ATP6V0A2, TTLL9, CHRNE, CPT1B, NAPSA, VEGFD, BLTP3A, NFXL1, DST,
OR2T1, IREB2, SEC24C, SERHL2, MAP3K3, OPN1MW, ESRRB, SMIM12, COL6A1, SCTR, ZNF345, NKX6-3, POU2F3, PLA2G4F, LOC401127, PRRX2, CEP170P1, GALK1, SPATA31G1, CLDN9, TCP11L2, FERD3L, IGF2-AS, EPB41, NRTN,
TEX46, CILP, ARID1B, PLEKHF1, TSEN54, WDR55, STRN, TMEM139, TAS2R9, IFNL3, MCM3AP-AS1, ZNF860, KRTAP2-4, EZHIP, KRTAP4-5, OTUD7B, SPEM2, LNPEP, FAM74A1, YIPF4, NBR2, SDC1, ZNF34, RTL4, SLC35B4,
ZNF623, SLC25A47, PNPLA2, ZNF652, BHLHE23, FFAR3, KLK3, ZNF137P, CELF5, CD7, ZNF275, CLDN7, PIAS4, UGT2B10, LYSET, AMDHD1, ENO3, HOXD1, GNLY, KLHL33, SPPL2B, LOXL2, MDM2, NEK8, RICTOR,
LINC00921, LHB, SRP54, ZNF813, LPAR2, SLC45A3, PAXBP1, PAPPA2, BOK, SPRTN, CRMA, GSTA3, FIMP1, EHMT1, TYW3, FCRL5, IVL, RIPPLY1, KRT3, ZNF271P, CACNG5, APOA1, GOLGA8CP, ELN, MAB21L3,
BAGE4, PRR23B, FBXL6, EEF1AKMT3, ARIH1, ZNF268, VPREB1, CHST12, C9orf72, UGT2A1, PNN, OIP5, USP41P, IFITM5, GSTT1, ZBTB7C-AS2, SLC35G4, NT5DC1, SLC10A2, RFX5, METTL14, PYY, FBH1, ZNF619, NXPH4,
INSL4, C2CD4A, PRO2012, LOC100132306, LOC100128288, KRIT1, PPIP5K2, SCRT2, MTCP1, SGPP1, MGC16025, GDNF, ELAPOR2, MTA2, ZDHHC20, LINC00608, TEX56P, MMP24, XYLT2, FLJ36848, OR1E2, TBC1D19, LINC01114, SLC25A32, NDUFA5,
TSPO2, NUDT8, PATL1, PTCH2, PGK2, C17orf75, ZNF136, ADAM10, GIGYF1, DBX1, DENND6A, SUPT20H, ITIH1, GIPR, MIMS2, KRTDAP, WASHC4, POLD1, BPIFB2, RAD51, SH2B2, SYDE1, THOC1, PTGER2, UTS2R,
CPA4, APC2, RPL13AP17, ZNF529, LOC441528, C1GALT1C1, PLXNB3, ZNF665, SIAH1, KRTAP5-7, RFX1, LIM2, ARK2N, OR13H1, ZNF100, TFEB, GRB7, CALML5, MID2, HFE, GHRHR, SMCR5, CSTF2, FBXL4, CD164L2,
PDCD6IPP2, PEX3, CLCN1, MAPK8, SLC5A5, KRT15, RIF1, AMELY, APPBP2, ZFP3, TUG1, AMH, NPW, S1PR2, ATP11A, ANKRD44, ACTL7A, RHBDD3, IGFBP1, HLA-DOB, XKR6, CCDC166, HSPB7, GPR85, HLA-G,
SLC10A7, SLC46A3, HSPA4L, CDR2L, NBEAL1, CHD1, BCDIN3D, ATP4B, DPP9, IGLL1, TNFSF14, NLRP9, GTF2IP1, ZNF225, ALOX15, PCDHB13, OR2A1, NPY4R, ZNF446, CCR3, ZNF181, PCDHB4, RXFP4, SH2D6, NKX1-2,
TUT1, FBXO24, ZNF558, WASHC2C, LOC388849, ENTPD5, ZNF141, USP33, UPB1, KRT18P55, ANKRD22, UPF2, ZNF614

Gene list: temporal pole, left, medial aspect
